# DNA binding domain binding (GO:0050692)

Organism: Rattus norvegicus
Source: miEAA, GO Annotations indirect mature

microRNAs (3):
- rno-miR-27b-3p
- rno-miR-27a-5p
- rno-miR-27a-3p
